# Decreased Circulating Glycerol Level MP:0003442

Organism: Mus musculus
Source: Enrichr library MGI Mammalian Phenotype Level 4 2024
Set type: genes associated with a phenotype
Resource: http://www.informatics.jax.org/

Genes (26):
Aqp7, Bhlhe40, Bscl2, Cblif, Ces1g, Chd7, Cibar1, DEFB103A, Dop1b, Elk4, Entpd1, Epb41l5, Gsk3a, Gys2, Lipe, Lrig3, Mgll, Nsun2, P2rx7, P2ry13, Rpia, Rpn2, Scube3, Setmar, Sidt2,
Thrb
